# Td1 neuroblast

Organism: Drosophila melanogaster
Source: FlyBase phenotype annotations (phenotypic class, or the anatomical structure affected)

Neuroblast 1 of the dorsal tritocerebrum. It displays serial homology to NB3-2 and NB4-2 (Urbach et al., 2016). It delaminates in early embryonic stage 10 (Urbach et al., 2016).

Genes whose perturbation gives this phenotype (1):
- vnd (ventral nervous system defective): vnd<6> (embryonic stage 11) PMID:17038517

Identifier: FBbt:00005970
Parent terms: is a dorsal tritocerebral neuroblast
